GO term: mitotic DNA replication lagging strand elongation
Species: Candida albicans SC5314
Database: Gene Ontology annotations
Description: Any lagging strand elongation that is involved in mitotic cell cycle DNA replication.
Identifier: GO:1903459
Synonyms: lagging strand elongation involved in DNA replication involved in S phase involved in mitotic cell cycle; lagging strand elongation involved in DNA replication involved in S-phase involved in mitotic cell cycle; lagging strand elongation involved in mitotic DNA replication; lagging strand elongation involved in mitotic nuclear cell cycle DNA replication
Parent terms: is a lagging strand elongation; is a DNA strand elongation involved in mitotic DNA replication
Aspect: biological process
Evidence codes: IEA electronic annotation

Genes annotated directly (2):
- POL3 (DNA-directed DNA polymerase delta): acts upstream of or within, IEA
- POL30 (proliferating cell nuclear antigen): acts upstream of or within, IEA
